Organism: Rattus norvegicus
Source: Rat Genome Database disease ontology annotations
Evidence codes: ISO sequence orthology; ISS sequence or structural similarity

Genes annotated directly (2):
- Ghr (growth hormone receptor): ISO from CTD; ISO from OMIM; ISO from ClinVar PMID:10102073; 4 more
- Igf1 (insulin-like growth factor 1): ISO PMID:21054577

Disease: Laron syndrome
A syndrome characterized by marked short stature with normal or high serum growth hormone and low serum insulin-like growth factor-1 levels that has material basis in homozygous or compound heterozygous mutation in GHR on chromosome 5p13-p12.
Identifier: DOID:9521
Synonyms: GROWTH HORMONE INSENSITIVITY SYNDROME; growth hormone receptor defect; Growth Hormone Receptor Deficiency; Laron Dwarfism; Laron Type Dwarfism I; Laron-type isolated somatotropin defect
Parent terms: is a autosomal recessive disease; is a syndrome; is a Dwarfism
